# abnormal digastric muscle morphology

Organism: Mus musculus
Source: Mouse Genome Informatics, Mammalian Phenotype annotations of single-gene genotypes

any structural anomaly of the small suprahyoid muscle located below the body of the mandible, and extending, in a curved form, from the mastoid notch to the symphysis menti; it consists of two muscular bellies, an anterior and a posterior belly, united by an intermediate rounded tendon attaching to the hyoid bone through a fibrous loop; the two bellies have different embryological origins and are supplied by different cranial nerves

Genes whose perturbation gives this phenotype (2):
- Npat (nuclear protein in the AT region): Npat<tm1b(EUCOMM)Wtsi>/Npat<tm1b(EUCOMM)Wtsi>
- Ssr2 (signal sequence receptor, beta): Ssr2<tm1b(EUCOMM)Wtsi>/Ssr2<tm1b(EUCOMM)Wtsi>

Further genes annotated to more specific terms (3):
Hoxb1, Morc2a, Sh3pxd2a

Identifier: MP:0013815
Synonyms: abnormal digastricus morphology
Parent terms: is a abnormal suprahyoid muscle morphology
Child terms with annotated genes: absent digastric muscle (1); abnormal digastric muscle connection (1); abnormal digastric posterior belly morphology (1)
